Relations of Saccharomyces cerevisiae IST1 in curated interaction databases, through Pathway Commons

IST1 interacts with BUB1 (IntAct/BioGRID) [PMID 20489023]; CCR4 (BioGRID) [PMID 29158339]; COG8 (IntAct/BioGRID) [PMID 11805826, 16429126]; IMD4 (IntAct) [PMID 16429126]; NAB2 (BioGRID) [PMID 19840948]; PRO1 (IntAct/BioGRID) [PMID 11805826, 16429126]; RPL10 (IntAct) [PMID 16429126]; SSA1 (IntAct) [PMID 16429126]; VPS24 (IntAct) [PMID 28183979]; VTA1 (IntAct/BioGRID) [PMID 18467557].